Gene list: pre-primosome complex
Species: Homo sapiens
Database: Enrichr library Jensen COMPARTMENTS
Set type: proteins located in a subcellular compartment
Resource: http://compartments.jensenlab.org/

Genes (82):
- AKAP8 (A-kinase anchoring protein 8)
- AKAP8L (A-kinase anchoring protein 8 like)
- ARPP21 (cAMP regulated phosphoprotein 21)
- ATM (ATM serine/threonine kinase)
- ATR (ATR checkpoint kinase)
- BARD1 (BRCA1 associated RING domain 1)
- BPTF (bromodomain PHD finger transcription factor)
- CCNB2 (cyclin B2)
- CCNE1 (cyclin E1)
- CCNE2 (cyclin E2)
- CDC45 (cell division cycle 45)
- CDC6 (cell division cycle 6)
- CDC7 (cell division cycle 7)
- CDK1 (cyclin dependent kinase 1)
- CDK2 (cyclin dependent kinase 2)
- CDT1 (chromatin licensing and DNA replication factor 1)
- CHD3 (chromodomain helicase DNA binding protein 3)
- CHEK1 (checkpoint kinase 1)
- CHEK2 (checkpoint kinase 2)
- CHIA (chitinase acidic)
- CINP (cyclin dependent kinase 2 interacting protein)
- CLPP (caseinolytic mitochondrial matrix peptidase proteolytic subunit)
- CLPX (caseinolytic mitochondrial matrix peptidase chaperone subunit X)
- CLSPN (claspin)
- CTSF (cathepsin F)
- DBF4 (DBF4-CDC7 kinase regulatory subunit)
- DDAH2 (DDAH family member 2, ADMA-independent)
- DTD1 (D-aminoacyl-tRNA deacylase 1)
- DTL (denticleless E3 ubiquitin protein ligase adapter)
- FZR1 (fizzy and cell division cycle 20 related 1)
- GLI3 (GLI family zinc finger 3)
- GMNC (geminin coiled-coil domain containing)
- GMNN (geminin DNA replication inhibitor)
- GRPEL1 (GrpE like 1, mitochondrial)
- GRWD1 (glutamate rich WD repeat containing 1)
- HUWE1 (HECT, UBA and WWE domain containing E3 ubiquitin protein ligase 1)
- IPO7 (importin 7)
- KAT7 (lysine acetyltransferase 7)
- LHX2 (LIM homeobox 2)
- LMNB2 (lamin B2)
- LRWD1 (leucine rich repeats and WD repeat domain containing 1)
- MCM10 (minichromosome maintenance 10 replication initiation factor)
- MCM2 (minichromosome maintenance complex component 2)
- MCM3 (minichromosome maintenance complex component 3)
- MCM3AP (minichromosome maintenance complex component 3 associated protein)
- MCM4 (minichromosome maintenance complex component 4)
- MCM5 (minichromosome maintenance complex component 5)
- MCM6 (minichromosome maintenance complex component 6)
- MCM7 (minichromosome maintenance complex component 7)
- MCM8 (minichromosome maintenance 8 homologous recombination repair factor)
- MCM9 (minichromosome maintenance 9 homologous recombination repair factor)
- MCMBP (minichromosome maintenance complex binding protein)
- MYC (MYC proto-oncogene, bHLH transcription factor)
- NEDD8 (NEDD8 ubiquitin like modifier)
- NOC3L (NOC3 like DNA replication regulator)
- NUDT1 (nudix hydrolase 1)
- ORC1 (origin recognition complex subunit 1)
- ORC3 (origin recognition complex subunit 3)
- ORC4 (origin recognition complex subunit 4)
- ORC5 (origin recognition complex subunit 5)
- ORC6 (origin recognition complex subunit 6)
- PDC (phosducin)
- PDCL (phosducin like)
- PHGDH (phosphoglycerate dehydrogenase)
- PITX1 (paired like homeodomain 1)
- PML (PML nuclear body scaffold)
- PPP2R3A (protein phosphatase 2 regulatory subunit B''alpha)
- RECQL (RecQ like helicase)
- REPIN1 (replication initiator 1)
- RNF20 (ring finger protein 20)
- RPA1 (replication protein A1)
- SIX3 (SIX homeobox 3)
- SIX5 (SIX homeobox 5)
- SLC6A4 (solute carrier family 6 member 4)
- STAG2 (STAG2 cohesin complex component)
- TICRR (TOPBP1 interacting checkpoint and replication regulator)
- TIMELESS (timeless circadian regulator)
- TIPIN (TIMELESS interacting protein)
- TLR7 (toll like receptor 7)
- TOPBP1 (DNA topoisomerase II binding protein 1)
- TP53 (tumor protein p53)
- XRCC5 (X-ray repair cross complementing 5)
